Organism: Sus scrofa
Source: Gene Ontology annotations
Aspect: molecular function
Evidence codes: IBA biological aspect of ancestor; IEA electronic annotation; ISS sequence or structural similarity

Genes annotated directly (5):
- SLC17A6 (solute carrier family 17 member 6): enables, IBA
- SLC17A7 (solute carrier family 17 member 7): enables, IBA
- SLC17A8 (solute carrier family 17 member 8): enables, IBA
- SLC22A1 (solute carrier family 22 member 1): enables, IEA; ISS
- SLC22A2 (solute carrier family 22 member 2): enables, IEA; ISS

Genes annotated directly: enables, IEA (6):
CPLX3, SLC22A3, SLC28A2, SLC29A2, SLC29A4, SLC6A3

Further genes annotated to more specific terms (3):
SLC6A2, SLC22A4, SLC18A3

GO term: neurotransmitter transmembrane transporter activity
Enables the directed movement of a neurotransmitter into, out of or within a cell, or between cells. Neurotransmitters are any chemical substance that is capable of transmitting (or inhibiting the transmission of) a nerve impulse from a neuron to another cell.
Identifier: GO:0005326
Parent terms: is a transmembrane transporter activity
Child terms with annotated genes: acetylcholine transmembrane transporter activity (4); neurotransmitter:sodium symporter activity (1)
